PMC4636315-pone.0142058.s003.docx-1-DOWN-REGULATED TRANSCRIPTS 1
Homo sapiens, Enrichr library Rummagene signatures

Study: PMC4636315
Set type: gene sets mined from supplementary tables of open-access papers
Resource: https://rummagene.com/

Labelled down (50):
- GBP1 (guanylate binding protein 1)
- SPIN1 (spindlin 1)
- SAMHD1 (SAM and HD domain containing deoxynucleoside triphosphate triphosphohydrolase 1)
- DHX9 (DExH-box helicase 9)
- UGCG (UDP-glucose ceramide glucosyltransferase)
- USP2 (ubiquitin specific peptidase 2)
- OSBPL8 (oxysterol binding protein like 8)
- ESCO1 (establishment of sister chromatid cohesion N-acetyltransferase 1)
- SLC39A6 (solute carrier family 39 member 6)
- LIMA1 (LIM domain and actin binding 1)
- EGR1 (early growth response 1)
- NFKBIA (NFKB inhibitor alpha)
- KLF6 (KLF transcription factor 6)
- THRAP3 (thyroid hormone receptor associated protein 3)
- KLF5 (KLF transcription factor 5)
- ESCO2 (establishment of sister chromatid cohesion N-acetyltransferase 2)
- IWS1 (interacts with SUPT6H, CTD assembly factor 1)
- IGF2BP3 (insulin like growth factor 2 mRNA binding protein 3)
- TGFB2 (transforming growth factor beta 2)
- LTN1 (listerin E3 ubiquitin protein ligase 1)
- NRIP1 (nuclear receptor interacting protein 1)
- PLEKHA2 (pleckstrin homology domain containing A2)
- EHBP1 (EH domain binding protein 1)
- HACD2 (3-hydroxyacyl-CoA dehydratase 2)
- HECTD1 (HECT domain E3 ubiquitin protein ligase 1)
- GBP3 (guanylate binding protein 3)
- ZFR (zinc finger RNA binding protein)
- FXR1 (FMR1 autosomal homolog 1)
- SETD2 (SET domain containing 2, histone lysine methyltransferase)
- CCDC88A (coiled-coil and HOOK domain protein 88A)
- RASSF8 (Ras association domain family member 8)
- CXCL5 (C-X-C motif chemokine ligand 5)
- WAC (WW domain containing adaptor with coiled-coil)
- GBP2 (guanylate binding protein 2)
- CXCL6 (C-X-C motif chemokine ligand 6)
- RIF1 (replication timing regulatory factor 1)
- EVI5 (ecotropic viral integration site 5)
- USP10 (ubiquitin specific peptidase 10)
- FERMT2 (FERM domain containing kindlin 2)
- PPFIBP1 (PPFIB scaffold protein 1)
- USP16 (ubiquitin specific peptidase 16)
- CCDC13 (coiled-coil domain containing 13)
- DDX17 (DEAD-box helicase 17)
- CCDC186 (coiled-coil domain containing 186)
- CDCA2 (cell division cycle associated 2)
- MAP4K5 (mitogen-activated protein kinase kinase kinase kinase 5)
- CDC27 (cell division cycle 27)
- ZNF641 (zinc finger protein 641)
- STYX (serine/threonine/tyrosine interacting protein)
- MOB1A (MOB kinase activator 1A)
